glycerol biosynthetic process
Sus scrofa, Gene Ontology annotations

The chemical reactions and pathways resulting in the formation of glycerol, 1,2,3-propanetriol, a sweet, hygroscopic, viscous liquid, widely distributed in nature as a constituent of many lipids.

Identifier: GO:0006114
Synonyms: glycerol anabolism; glycerol biosynthesis; glycerol formation; glycerol synthesis
Parent terms: is a glycerol metabolic process; is a alditol biosynthetic process
Aspect: biological process
Evidence codes: IEA electronic annotation; ISS sequence or structural similarity

Genes annotated directly (2):
- GOT1 (glutamic-oxaloacetic transaminase 1): involved in, ISS
- PGP (phosphoglycolate phosphatase): involved in, IEA
